methylation-dependent protein binding (GO:0140034)
Caenorhabditis elegans, WormEnrichr library Coexpression Predicted GO Molecular Function 2018

Set type: genes predicted for the term from their co-expression with genes already linked to it

Genes (61):
src-1 trr-1 ssl-1 ced-4 him-1 vab-1 alg-2 pola-1 wrm-1 thoc-2 cya-1 icp-1 fcd-2 pig-1 cbp-1 ced-9 prp-8 asd-1 mes-4 snrp-200 ani-1 rbr-2 pbrm-1 phf-10 mbk-2
hmp-1 ama-1 taf-12 let-526 ctr-9 let-418 wnk-1 rgr-1 sin-3 cht-1 tim-1 ergo-1 hrpa-1 sftb-1 zen-4 cdc-25.2 cdc-14 egl-27 srgp-1 chd-3 cyk-4 scc-3 unc-71 pole-1 cam-1
inx-3 scc-1 htz-1 sup-17 atm-1 set-16 plk-1 athp-2 lex-1 cdl-1 lin-35
